Organism: Homo sapiens
Source: Harmonizome dataset Achilles Cell Line Gene Essentiality Profiles
Set type: cell line
Association: gene-cell line associations by sensitivity of cell line to gene knockdown
Measurement: relative cell proliferation

Increased fitness (239):
THRA, CD1C, GMPR, ATP6V1E2, SARDH, HUWE1, SLC71A2, ZC3HC1, POP7, KIR2DL1, MYH7, SHLD2, KRT23, RPS3, MYNN, MRC2, ODC1, RFC4, AIFM3, DHX30, UBTF, PRKY, PIN1, HRAS, STRN4,
PITPNM1, ATP8A2, NFATC3, RAD17, USP21, NIT1, CRADD, KIR3DL2, TRIM23, MAPK9, VCP, SOD1, RASSF3, FDX1, KIR2DL2, UBE2J1, FRMPD2, AURKB, OIP5, MATR3, USP14, NUP214, KRT3, RGS4, HLA-DRB1,
AADAT, POU2F3, CXCL1, CPSF3, RARS1, HLA-DRB6, TXNRD1, ZNF124, SRRM1, UBA3, GADD45G, NRL, CSF1, MAST2, NRF1, BARHL1, NAMPT, ZNF423, AHCY, SEC13, MAPKBP1, AANAT, ZNF462, RARRES1, LILRA2,
MYL12A, DHFR, STAT5B, NES, ISCU, POLA1, MUC7, ST7, GTF2I, MYL12B, TESMIN, LPAR4, TMED10, SMC2, EFNA2, NSMCE1, MRPS16, KRT17, PPIH, PNP, ACBD3, RBX1, HK3, KCNJ2, BMP15,
ZNF721, TRIM50, LOC652119, PPP2R3A, INSR, GSC, ARCN1, TGFB2, NFAT5, RAB3A, ZNF35, FAM3C, RHEB, TARBP1, PPP2R5A, SEC62, GJA3, ECD, HLA-DRB4, RHOT1, RPTOR, BPGM, INA, IGLL1, NOCT,
CEBPA, TPST2, ZMYM1, EPB41L1, ADCK1, CYP4F22, PRDM10, DLG2, OLFML2B, LOC100506859, ANKRD17, RAB7A, ZNF860, H2BC14, ZNF845, SYT10, ZNF497, GJB1, H2AX, RBM25, EIF3F, PRDM1, PTGR2, HK2, MICA,
NT5M, KRT18, TPM2, ZNF525, UGDH, ATP6V1B2, IKZF2, CRNN, ZNF273, ADCYAP1R1, SLC6A16, PROC, RNF183, AXL, RRM1, CIAO1, OR8A1, APEX1, TP53BP1, MAP3K2, PPP1R10, FCGBP, TOPBP1, DHX16, URM1,
TTC23, AASDHPPT, DSTYK, CDK2, RASL10B, ZNF611, ERBB2, AP3M2, STYX, TRIM60, GOT2, CADM3, DDX31, VRK3, BRD4, LOC100653162, TAS1R1, ARIH1, ELP4, F2, ACTR6, ZCCHC9, PARP8, YBX1, IKZF5,
GEN1, TRIM58, YES1, AP3B1, DLX6, ACSL6, SLC1A5, RHOQ, BRCA1, LRFN1, MAN2B1, ZNF281, KRT7, LPCAT2, EPRS1, PQBP1, WFDC5, NEK11, HOXC5, PDSS1, BPTF, STAT6, U2AF1, KIR2DS5, CDK19,
MTREX, PLEKHG1, ZNF566, STX5, EYS, IL13, KCNJ5-AS1, PDS5B, DIDO1, IL2RB, ADA2, DDHD2, TCEA3, ACOT12

Decreased fitness (186):
IL1RAP, RNF20, RAB11A, HNMT, SLC12A5, LPP, MMP23A, P2RY8, SLC45A2, IFI16, PIK3CG, POLL, PTBP3, IL12A, OGG1, GPX3, ATP6V1B1, PPT1, CYP11A1, TMED6, ALG1L2, DERA, SLC2A3, CYP17A1, FZD3,
ZNF16, PDE1A, SERPINA4, ADH1B, PIN1P1, ASRGL1, UBE2G1, CPQ, R3HDM2, GAL3ST4, RARS2, IL26, TEX30, SLC16A12, OR2S2, PLXNA4, POLR3G, OR2T5, UBE2D2, NCS1, PRKCSH, SLC26A2, ENC1, MATN3, SLC35A4,
ZNF100, PTP4A2, IL17RC, NGF, CUTC, PZP, ADGRE3, C1QA, SERPINB2, OR4D11, ZNF585A, INPP4B, RGS9, ABHD14A, PON2, DCHS2, SERPING1, NUCKS1, UCP3, MBD6, ZNF22, MECP2, FETUB, ARL13B, ASPH,
IFNA16, ALG1, SLC25A12, DELEC1, CELF2, AIF1L, GZMM, ARID4A, KIF1B, GBA2, OAT, TMX3, MED30, DCTN4, PEG3, L3MBTL4, KRT19, RHPN2, BGLAP, MAP2K3, FGF21, PRKACG, SLC27A5, LANCL1, GALNT6,
BMP6, ETNK1, FOXE3, ADGRF5, SUGT1, GJA4, AKNA, CRKL, IGF2BP1, HAL, XRN2, RAX2, ZFP64, FBXO21, HELLS, PAQR4, BRSK1, CACNA2D3, NUDT1, FARS2, SLC39A7, MCTS1, BCL7A, PTPRU, APOBEC3F,
ZNF146, NPTN, HOXA9, SPOCK3, PLPPR1, ITPKA, CASP8AP2, STRN3, MID1, SLC41A1, CLDN14, PCCA, KRAS, SYT7, ICMT, ARAP1, KCNIP4, UBE2H, SLC26A9, UBQLNL, SLA2, LOC729739, GALNT13, CACNG2, COPS8,
PFN4, RARA, HSD11B2, CXCR2, NKX2-5, ELL, TLR5, ANOS1, IFNGR1, ALG1L1P, ABHD10, CNNM1, DUSP18, PPP3CB, RNASE4, SPARC, SMPD3, KLRC3, BMP7, RERG, SLC6A9, MS4A2, SQOR, ADAMTS6, PREPL,
OR2T1, PPP1R9A, RABEP1, COG2, THPO, NECTIN2, PGM1, ACO2, HMSD, RAB22A, CCDC12

Set: SW480
